GO term: voltage-gated monoatomic anion channel activity
Species: Xenopus laevis
Database: Gene Ontology annotations
Description: Enables the transmembrane transfer of an anion by a voltage-gated channel. An anion is a negatively charged ion. A voltage-gated channel is a channel whose open state is dependent on the voltage across the membrane in which it is embedded.
Identifier: GO:0008308
Parent terms: is a voltage-gated monoatomic ion channel activity; is a monoatomic anion channel activity
Child terms with annotated genes: voltage-gated chloride channel activity (2)
Aspect: molecular function
Evidence codes: IEA electronic annotation

Genes annotated directly: enables, IEA (4):
- vdac1.S (voltage-dependent anion channel 1 S homeolog)
- vdac2.S (voltage-dependent anion channel 2 S homeolog)
- vdac3.L (voltage-dependent anion channel 3 L homeolog)
- vdac1.L (voltage-dependent anion channel 1 L homeolog)

Further genes annotated to more specific terms (2):
- clcn6.L (chloride channel, voltage-sensitive 6 L homeolog)
- clcn5.L (chloride channel, voltage-sensitive 5 L homeolog)
